Organism: Mus musculus
Source: Gene Ontology annotations
Aspect: biological process
Evidence codes: IEA electronic annotation; ISO sequence orthology

Genes annotated directly: involved in, IEA; ISO (4):
- Exosc3 (exosome component 3)
- Exosc4 (exosome component 4)
- Exosc5 (exosome component 5)
- Exosc6 (exosome component 6)

Further genes annotated to more specific terms (4):
Aicda, Apobec1, Apobec3, Cdadc1

GO term: DNA deamination
The removal of an amino group from a nucleotide base in DNA. An example is the deamination of cytosine to produce uracil.
Identifier: GO:0045006
Parent terms: is a DNA modification
Child terms with annotated genes: DNA cytosine deamination (4)
